Disease: Creutzfeldt-Jakob disease
Species: Xenopus tropicalis
Database: Alliance of Genome Resources disease annotations
Description: A rare transmissible encephalopathy most prevalent between the ages of 50 and 70 years. Affected individuals may present with sleep disturbances, personality changes, ATAXIA; APHASIA, visual loss, weakness, muscle atrophy, MYOCLONUS, progressive dementia, and death within one year of disease onset. A familial form exhibiting autosomal dominant inheritance and a new variant CJD (potentially associated with ENCEPHALOPATHY, BOVINE SPONGIFORM) have been described. Pathological features include prominent cerebellar and cerebral cortical spongiform degeneration and the presence of PRIONS. (From N Engl J Med, 1998 Dec 31;339(27))
Identifier: DOID:11949
Synonyms: CJD; Creutzfeldt Jacob Disease; Creutzfeldt Jacob syndrome; Creutzfeldt-Jakob syndrome; familial Creutzfeldt Jakob disease; familial Creutzfeldt-Jakob diseases
Parent terms: is a dementia; is a prion disease
Evidence codes: IEA electronic annotation

Associated genes (17):
- eif2ak2 (eukaryotic translation initiation factor 2 alpha kinase 2): implicated via orthology, IEA based on EIF2AK2 (Hsa)
- galc (galactosylceramidase): marker via orthology, IEA based on GALC (Hsa)
- gucy1b1 (guanylate cyclase 1 soluble subunit beta 1): marker via orthology, IEA based on GUCY1B1 (Hsa)
- LOC100494223 (protein S100-B): marker via orthology, IEA based on S100B (Hsa)
- mapt (microtubule associated protein tau): marker via orthology, IEA based on MAPT (Hsa)
- mhc2-dab (major histocompatibility complex, class II, DA beta): implicated via orthology, IEA based on HLA-DQB1 (Hsa)
- nefh (neurofilament heavy chain): marker via orthology, IEA based on NEFH (Hsa)
- nefl (neurofilament light chain): marker via orthology, IEA based on NEFL (Hsa)
- pkr2 (double-stranded RNA activated protein kinase 2): implicated via orthology, IEA based on EIF2AK2 (Hsa)
- pkr3 (double-stranded RNA activated protein kinase 3): implicated via orthology, IEA based on EIF2AK2 (Hsa)
- prnp (prion protein): implicated via orthology, IEA based on PRNP (Hsa), Prnp (Mmu)
- ptgs1 (prostaglandin-endoperoxide synthase 1): marker via orthology, IEA based on PTGS1 (Hsa)
- ptgs2 (prostaglandin-endoperoxide synthase 2): marker via orthology, IEA based on PTGS2 (Hsa)
- serpina3 (serpin peptidase inhibitor, clade A (alpha-1 antiproteinase, antitrypsin), member 3): marker via orthology, IEA based on SERPINA3 (Hsa)
- snca (synuclein alpha): marker via orthology, IEA based on SNCA (Hsa)
- stx1a (syntaxin 1A): implicated via orthology, IEA based on STX1A (Hsa)
- ywhag (tyrosine 3-monooxygenase/tryptophan 5-monooxygenase activation protein gamma): marker via orthology, IEA based on YWHAG (Hsa)
